Organism: Homo sapiens
Source: Harmonizome dataset CCLE Cell Line Gene CNV Profiles
Set type: cell line
Association: gene-cell line associations by copy number variation of gene across cell lines
Measurement: copy number variation by microarray

High copy number (418):
CCDC177, ANKRD30BP3, SUSD6, STK32B, CCL4L2, CCL4L1, PLEKHD1, SPIDR, CCL3L3, CCL3L1, ZNF578, ZNF658, ZDHHC2, FGF20, MICU3, ARL14EP, MTUS1, FGL1, MPPED2, VPS37A, SLC7A2, MTMR7, CNOT7, PDGFRL, PARGP1,
PARG, SLC12A7, DNAJC24, WT1-AS, WT1, RCN1, ELP4, IMMP1L, DCDC1, PAX6, PAX6-AS1, CCDC73, EIF3M, TPCN2, QSER1, PRRG4, DEPDC7, LMO2, C11orf91, FBXO3, CD59, KIAA1549L, SPANXA2-OT1, MYEOV, CAPRIN1,
TCP11L1, LINC00294, CSTF3-DT, CSTF3, COMMD9, RAG2, TRAF6, RAG1, IFTAP, PRR5L, GSTT1, LOC391322, ZNF432, GSTTP2, NAT10, ABTB2, HIPK3, LDLRAD3, MIR3973, EHF, CAT, ELF5, SH3GL2, MACROD2, ZNF521,
SNORA79, SEL1L, GTF2A1, CNTNAP3B, FAM161B, ENTPD5, ZNF410, SEMA3E, SLC10A1, CEP128, RIOX1, ABCD4, VSX2, SYNDIG1L, VRTN, MIR4709, ISCA2, NPC2, RPS6KL1, DLST, PROX2, FCF1, AREL1, MLH3, PGF,
EIF2B2, ZC2HC1C, MIR4505, LTBP2, ZFYVE1, DCAF4, RBM25, PAMR1, TRIM44, FJX1, DIO2, PTGR2, DIO2-AS1, ACOT6, SEMA3A, BBOF1, ALDH6A1, SEMA3D, PNMA1, SMOC1, SLC8A3, SYNJ2BP-COX16, SYNJ2BP, COX16, ADAM21P1,
MAP3K9, ADAM21, ADAM20, MED6, ADAM20P1, TTC9, ACOT4, SRSF5, LOC100289511, MECOM, PAPLN, YLPM1, ACYP1, STON2, ERG28, SIRPB1, DNAL1, PSEN1, DOCK10, APIP, MIR1343, NUMB, SLIRP, SLIRP-OT1, ALKBH1,
ESRRB, LRRC74A, ANGEL1, VASH1, ADCK1, CIPC, ZDHHC22, IRF2BPL, GSTZ1, NOXRED1, TMED8, VIPAS39, ISM2, AHSA1, PCNX1, SNORD56B, LOC145474, PADI3, NEK9, GRM3, ELAPOR2, IFT43, TGFB3, GPATCH2L, BATF,
FLVCR2, TTLL5, DPF3, SLC1A2, PDHX, NPC1, ANKRD29, SAMD15, POMT2, MIR1260A, NGB, TMEM63C, MIDEAS, SPTLC2, TMEM243, TP53TG1, DMTF1, BEND6, RAB23, BAG2, CROT, SIPA1L1, ABCB4, LINC01220, FOS,
TMED10, JDP2, ACOT2, NRXN3, RMC1, CD44, SNW1, COQ6, KIAA1586, ZNF451, RGS6, LINC00226, ABCB1, NCKAP5, TSHR, GP1BB, SEPTIN5, SEPT5-GP1BB, FGF4, FGF3, TBX1, GNB1L, EFNA2, FAM174C, CCDC196,
GARIN2, ERH, PCSK4, REEP6, ADAMTSL5, PLK5, C19orf25, MBD3, MEX3D, APC2, GALNT16, DCAF5, MUM1, CIRBP, CIRBP-AS1, ATP6V1D, DAZAP1, GAMT, EIF2S1, PLEK2, UQCR11, TMEM229B, SLC39A9, EXD2, MIR3664,
FAM131C, CLCNKB, AP5M1, CLCNKA, LTO1, FGF19, CCND1, NDUFS7, MIR4708, MIR4706, LOC100506321, FUT8-AS1, GPX2, CHURC1, RAB15, AKAP5, ZBTB25, TEX21P, ACTN1, SPTB, ZBTB1, HSPA2, MTHFD1, PLEKHG3, PPP1R36,
PALS1, RDH11, VTI1B, RDH12, RPS15, PIGH, LINC00520, RPL13AP3, TBPL2, ATG14, KTN1-AS1, KTN1, PLEKHH1, ABHD17A, ZFP36L1, BTBD2, EXOC5, FNTB, FUT8, MAX, CHURC1-FNTB, FBXO34, LGALS3, DLGAP5, ZFYVE26,
ATP5F1D, MIDN, WDR89, ARG2, TCF3, GPHN, CSNK1G2-AS1, ADAT3, SCAMP4, CSNK1G2, ESR2, PELI2, KLF16, MAPK1IP1L, HCN2, POLRMT, RNF126, FGF22, BSG, CBARP, GPX4, MIR5580, SGPP1, SYNE2, SBNO2,
PPP2R5E, L3HYPDH, GPR135, JKAMP, NAA30, CCDC198, KCNH5, ATP8B3, ARHGAP45, POLR2E, KIAA0586, DACT1, GPHB5, TMEM260, SIX6, C14orf39, STK11, MIR1909, LOC100288123, REXO1, SIX1, OTX2, GZMM, CDC34, TOMM20L,
TIMM9, OTX2-AS1, CNIH1, GMFB, CDKN3, CGRRF1, MIR4308, SAMD4A, GCH1, MOB3A, PRSS57, FSTL3, BMP4, DAAM1, ONECUT3, SERTAD4BP, CCDC175, RHOJ, SHANK2-AS1, DHRS7, PCNX4, CNN2, C2CD4C, PPM1A, PSMA3,
ARID4A, PSMA3-AS1, RTN1, WDHD1, SOCS4, TRMT5, SIX4, MISP, TMEM259, SHC2, GRIN3B, ACTR10, PALM, MKNK2, CDC50B, SLC38A6, WDR18, SYT16, ABCA7, MNAT1, RAD51B, MIR4745, PLPPR3, MIR3187, PTBP1,
PLPP2, ARMH4, SNAPC1, HIF1A-AS2, CFD, ELANE, AZU1, PRTN3, SLC35F4, ARID3A, MIER2, TPGS1, CIMAP1D, HIF1A, MADCAM1, KISS1R, MIF, MIF-AS1

Low copy number (144):
H2AC6, H1-2, SPANXN5, CDIN1, H2BC5, H2BC6, H4C3, H4C4, H2BC4, H1-4, XAGE5, SSX8P, H1-6, HISLA, WHAMMP1, SSX7, HLA-DPB1, TRIM37, H2BC8, H2AC8, H3C6, FKBP5, LOC285847, H1-3, UBE2E2,
HFE, DLGAP2, H3C4, H4C5, H2AC7, H2BC7, SYT10, YARS2, DNM1L, TDRP, FBXO25, C12orf71, MED21, TM7SF3, IPO8, CAPRIN2, LINC00941, ERGIC2, LOC286083, KBTBD11, H3-5, FAR2, CLN8, MIR596, XAGE3,
DDX11, FLJ13224, SINHCAF, MANSC4, REP15, MRPS35, PTHLH, OR2T35, RPL23AP53, ZNF596, BMAL2, FGD4, OVCH1, DENND5B-AS1, ETFBKMT, ERICH1, ALG10, RESF1, AMN1, DENND5B, DEFB131A, KLHL42, PKP2, STK38L, MIR3134,
RBM19, ARHGEF10, CCDC91, FAHD2B, TMTC1, SPACA5B, SPACA5, DDX11-AS1, PPFIBP1, TSPAN11, MIPEPP3, OR2T27, LOC649330, HNRNPCL1, CACNA1C, MYOM2, PRAMEF2, CACNA2D3, SMCO2, GARIN6, ZXDB, SPIN2A, TRG-AS1, ZXDA, MIR3182,
UBQLN2, SPIN2B, SPIN3, USP51, MIR4536-1, MAGEH1, FOXR2, UQCRBP1, FAAH2, BICD1, ALAS2, VCF2, PAGE2, PAGE5, PAGE3, KLF8, RRAGB, LOC392196, ZNF705D, SNX29, TRO, PFKFB1, PAGE2B, SNORA11, CDH13,
CWF19L2, RNF103-CHMP3, RMND5A, ITIH6, MAGED2, APEX2, MTRNR2L10, GNL3L, USP17L7, USP17L2, FAM66D, ZNF595, OR2T11, OR2T10, TSR2, FGD1, WNK3, LOC100133267, DEFB130A

Gene set: A253
